inositol monophosphate phosphatase activity
Pseudomonas aeruginosa PAO1, Gene Ontology annotations

Catalysis of the reaction: myo-inositol phosphate + H2O = myo-inositol + phosphate.

Identifier: GO:0052834
Parent terms: is a inositol phosphate phosphatase activity
Child terms with annotated genes: inositol monophosphate 1-phosphatase activity (1)
Aspect: molecular function
Evidence codes: IEA electronic annotation; ISS sequence or structural similarity

Genes annotated directly (1):
- PA3818 (type III secretion system regulator SuhB): enables, IEA; ISS
